Relations of Homo sapiens SPATA19 in curated interaction databases, through Pathway Commons

SPATA19 interacts with MFF (IntAct/BioGRID) [PMID 28514442, 33961781]; MTHFR (IntAct/BioGRID) [PMID 28514442, 33961781]; RHEB (IntAct/BioGRID) [PMID 28514442, 33961781]; RSPRY1 (IntAct/BioGRID) [PMID 28514442, 33961781]; VDAC3 (IntAct/BioGRID) [PMID 28514442, 33961781].